Organism: Homo sapiens
Source: Alliance of Genome Resources disease annotations
Evidence codes: IEA electronic annotation

Associated genes (2):
- HYLS1 (HYLS1 centriolar and ciliogenesis associated): implicated via orthology, IEA based on hyls-1 (Cel)
- KIF7 (kinesin family member 7): implicated via orthology, IEA based on Kif7 (Mmu)

Disease: hydrolethalus syndrome
A syndrome characterized by multiple fetal developmental defects including polydactyly and central nervous system malformations that results from a single amino acid mutation of D211G of the HYLS1 gene which plays a central role in cilia formation.
Identifier: DOID:0050779
Synonyms: Salonen-Herva-Norio syndrome
Parent terms: is a autosomal recessive disease; is a hydrocephalus; is a polydactyly; is a congenital heart disease; is a syndrome; is a Congenital Hand Deformities
Child terms with annotated genes: hydrolethalus syndrome 1 (1); hydrolethalus syndrome 2 (1)
